Organism: Homo sapiens
Source: DGIdb

Targets (4):
- ADRA1B (adrenoceptor alpha 1B): agonist; ChEMBL
- ADRA1D (adrenoceptor alpha 1D): agonist; ChEMBL
- ADRA1A (adrenoceptor alpha 1A): agonist; ChEMBL
- ADRB2 (adrenoceptor beta 2): DTC

Compound: PHENYLEPHRINE HYDROCHLORIDE
